# nucleoside transmembrane transporter activity

Organism: Bos taurus
Source: Gene Ontology annotations
Aspect: molecular function
Evidence codes: IBA biological aspect of ancestor; IEA electronic annotation; ISS sequence or structural similarity

Enables the transfer of a nucleoside, a nucleobase linked to either beta-D-ribofuranose (ribonucleoside) or 2-deoxy-beta-D-ribofuranose, (a deoxyribonucleotide) from one side of a membrane to the other.

Genes annotated directly (1):
- SLC29A3 (solute carrier family 29 member 3): enables, IEA; ISS; IBA

Genes annotated directly: enables, IEA (6):
SLC29A1, SLC28A2, SLC28A1, SLC29A4, SLC29A2, SLC28A3

Further genes annotated to more specific terms (3):
SLC22A2, SLC25A26, SLC22A1

Identifier: GO:0005337
Parent terms: is a nucleobase-containing compound transmembrane transporter activity; is a carbohydrate derivative transmembrane transporter activity
Child terms with annotated genes: nucleoside:sodium symporter activity (3); purine nucleoside transmembrane transporter activity (4); pyrimidine nucleoside transmembrane transporter activity (7)
